Disease: Paget disease of bone 6
Species: Rattus norvegicus
Database: Alliance of Genome Resources disease annotations
Description: A Paget's disease of bone that is characterized by adult onset of bone pain associated with polyostotic bone lesions primarily affecting the axial skeleton and that has material basis in heterozygous mutation in the ZNF687 gene on chromosome 1q21.
Identifier: DOID:0081369
Synonyms: Paget's disease of bone 6; PDB6; ZNF687-related condition
Parent terms: is a autosomal dominant disease; is a Paget disease of bone
Evidence codes: IEA electronic annotation

Associated genes (1):
- Zfp687 (zinc finger protein 687): implicated via orthology, IEA based on ZNF687 (Hsa)
